Organism: Schizosaccharomyces pombe
Source: Gene Ontology annotations
Aspect: cellular component
Evidence codes: EXP inferred from experiment; IBA biological aspect of ancestor; IDA direct assay; IEA electronic annotation

Genes annotated directly (6):
- cdc10: part of, IDA PMID:24006488; IDA PMID:7916653; IDA PMID:8223442; EXP (existence overlaps mitotic G2 phase) PMID:9303312; 1 more
- nrm1 (protein nrm1): part of, EXP PMID:16916637
- rep2 (transcriptional activator MBF subunit Rep2): part of, EXP (existence overlaps mitotic G2 phase) PMID:9303312
- res1: part of, IDA PMID:7739540; IDA PMID:7916653; IDA PMID:8223442; EXP (existence overlaps mitotic G2 phase) PMID:9303312; 2 more
- res2: part of, IDA PMID:24006488; EXP (existence overlaps mitotic G2 phase) PMID:9303312; IBA
- yox1 (MBF complex corepressor Yox1): part of, IDA PMID:19714215

GO term: MBF transcription complex
A protein complex that binds to the Mlu1 cell cycle box (MCB) promoter element, consensus sequence ACGCGN, and is involved in regulation of transcription during the G1/S transition of the cell cycle. In Saccharomyces, the complex contains a heterodimer of the DNA binding protein Mbp1p and the activator Swi6p, and is associated with additional proteins known as Nrm1p, Msa1p, and Msa2p; in Schizosaccharomyces the complex contains Res1p, Res2p, and Cdc10p.
Identifier: GO:0030907
Synonyms: DSC1 transcription factor complex; MBF; Mlu1-box binding factor
Parent terms: is a RNA polymerase II transcription regulator complex
